Organism: Rattus norvegicus
Source: miEAA, GO Annotations indirect mature

microRNAs (1):
- rno-miR-26a-5p

microRNA set: CA3 pyramidal cell dendrite (GO:0097442)
